Organism: Rattus norvegicus
Source: Alliance of Genome Resources disease annotations
Evidence codes: IEA electronic annotation

Associated genes (1):
- Exoc6b (exocyst complex component 6B): implicated via orthology, IEA based on EXOC6B (Hsa)

Disease: spondyloepimetaphyseal dysplasia with joint laxity type 3
A spondyloepimetaphyseal dysplasia with joint laxity characterized by multiple joint dislocations at birth, severe joint laxity, scoliosis, gracile metacarpals and metatarsals, delayed bone age, and poorly ossified carpal and tarsal bones that has material basis in homozygous or compound heterozygous mutation in the EXOC6B gene on chromosome 2p13.2.
Identifier: DOID:0112200
Synonyms: EXOC6B-RELATED CONDITION; SEMDJL3
Parent terms: is a autosomal recessive disease; is a spondyloepimetaphyseal dysplasia with joint laxity
